Disease: developmental and epileptic encephalopathy 93
Species: Caenorhabditis elegans
Database: Alliance of Genome Resources disease annotations
Description: A developmental and epileptic encephalopathy characterized by delayed psychomotor development, early-onset refractory seizures, and impaired intellectual development that has material basis in heterozygous mutation in the ATP6V1A gene on chromosome 3q13.31.
Identifier: DOID:0112275
Synonyms: DEE93; IECEE3; infantile or early childhood epileptic encephalopathy 3
Parent terms: is a autosomal dominant disease; is a developmental and epileptic encephalopathy
Evidence codes: IEA electronic annotation

Associated genes (1):
- vha-13 (V-type proton ATPase catalytic subunit A): implicated via orthology, IEA based on ATP6V1A (Hsa)
